perinuclear region of cytoplasm (GO:0048471) (part 1 of 2)
Homo sapiens, miEAA, GO Annotations indirect mature

microRNAs (2241):
hsa-miR-632, hsa-miR-25-5p, hsa-miR-655-5p, hsa-miR-17-3p, hsa-miR-4425, hsa-miR-502-5p, hsa-miR-3606-5p, hsa-miR-3192-3p, hsa-miR-514b-3p, hsa-miR-99b-3p, hsa-miR-1266-5p, hsa-miR-6873-3p, hsa-miR-548ar-5p, hsa-miR-106a-5p, hsa-miR-6752-5p, hsa-miR-4762-3p, hsa-miR-6824-3p, hsa-miR-3189-5p, hsa-miR-942-3p, hsa-miR-2114-5p, hsa-miR-4290, hsa-miR-6835-3p, hsa-miR-4273, hsa-miR-5583-3p, hsa-miR-1202,
hsa-miR-4521, hsa-miR-4718, hsa-miR-7159-3p, hsa-miR-6886-3p, hsa-miR-100-5p, hsa-miR-1275, hsa-miR-6729-5p, hsa-miR-193a-5p, hsa-miR-338-3p, hsa-miR-6785-3p, hsa-miR-376b-3p, hsa-miR-941, hsa-miR-32-5p, hsa-miR-4769-5p, hsa-miR-3688-3p, hsa-miR-3166, hsa-miR-4752, hsa-miR-1289, hsa-miR-6511a-3p, hsa-miR-6744-3p, hsa-miR-5586-5p, hsa-miR-1324, hsa-miR-4433b-5p, hsa-miR-373-5p, hsa-miR-1227-3p,
hsa-miR-4314, hsa-miR-4697-3p, hsa-miR-4441, hsa-miR-382-5p, hsa-miR-548az-3p, hsa-miR-6822-3p, hsa-miR-4328, hsa-miR-6832-3p, hsa-miR-205-5p, hsa-miR-519e-5p, hsa-miR-33b-5p, hsa-miR-363-3p, hsa-miR-659-3p, hsa-miR-4324, hsa-miR-376c-3p, hsa-miR-4650-3p, hsa-miR-5088-5p, hsa-miR-149-5p, hsa-miR-6855-3p, hsa-miR-744-3p, hsa-miR-3065-3p, hsa-miR-548u, hsa-miR-3128, hsa-miR-2682-3p, hsa-miR-4296,
hsa-miR-449a, hsa-miR-1256, hsa-miR-6724-5p, hsa-miR-4723-5p, hsa-miR-224-5p, hsa-let-7d-5p, hsa-miR-6882-3p, hsa-miR-500b-3p, hsa-miR-4320, hsa-miR-625-5p, hsa-miR-4685-5p, hsa-miR-6857-3p, hsa-miR-4524b-5p, hsa-miR-7974, hsa-miR-200a-5p, hsa-miR-4327, hsa-miR-410-3p, hsa-miR-23a-5p, hsa-miR-324-5p, hsa-miR-6788-5p, hsa-miR-648, hsa-miR-5692a, hsa-miR-548ab, hsa-miR-4494, hsa-miR-6750-5p,
hsa-miR-3116, hsa-miR-548f-5p, hsa-miR-5587-5p, hsa-miR-4665-5p, hsa-miR-5787, hsa-miR-4258, hsa-let-7b-5p, hsa-miR-6757-3p, hsa-miR-6780b-3p, hsa-miR-549a-3p, hsa-miR-520a-3p, hsa-miR-4655-3p, hsa-miR-6794-3p, hsa-miR-4295, hsa-miR-4786-3p, hsa-miR-28-3p, hsa-miR-3677-5p, hsa-miR-4284, hsa-miR-504-3p, hsa-miR-425-5p, hsa-miR-3614-5p, hsa-miR-6509-5p, hsa-miR-1247-3p, hsa-miR-4726-3p, hsa-miR-212-3p,
hsa-miR-6830-5p, hsa-miR-3127-5p, hsa-miR-6077, hsa-miR-6847-3p, hsa-miR-378g, hsa-miR-3622a-5p, hsa-miR-3064-5p, hsa-miR-6776-3p, hsa-miR-211-5p, hsa-miR-4520-3p, hsa-miR-618, hsa-miR-4650-5p, hsa-miR-3156-3p, hsa-miR-764, hsa-miR-613, hsa-miR-6877-5p, hsa-miR-215-3p, hsa-miR-92a-1-5p, hsa-miR-518d-5p, hsa-miR-7109-5p, hsa-miR-202-5p, hsa-miR-577, hsa-miR-19b-1-5p, hsa-miR-3140-5p, hsa-miR-502-3p,
hsa-miR-491-5p, hsa-miR-1911-5p, hsa-miR-548ag, hsa-miR-2355-5p, hsa-miR-4509, hsa-miR-519b-5p, hsa-miR-103a-3p, hsa-miR-3664-3p, hsa-miR-6893-5p, hsa-miR-92a-3p, hsa-miR-6824-5p, hsa-miR-1255b-5p, hsa-miR-6739-5p, hsa-miR-548aj-3p, hsa-miR-4766-3p, hsa-miR-103b, hsa-miR-4491, hsa-miR-7107-5p, hsa-miR-196b-3p, hsa-miR-5681b, hsa-miR-619-3p, hsa-miR-3945, hsa-miR-548j-5p, hsa-miR-4510, hsa-miR-371b-5p,
hsa-miR-5189-3p, hsa-miR-3140-3p, hsa-miR-8087, hsa-miR-524-5p, hsa-miR-548d-3p, hsa-miR-6891-3p, hsa-miR-4690-3p, hsa-miR-3663-3p, hsa-miR-124-5p, hsa-miR-4300, hsa-miR-4772-3p, hsa-miR-6777-5p, hsa-miR-142-5p, hsa-miR-4659b-3p, hsa-miR-93-3p, hsa-miR-6797-3p, hsa-miR-627-3p, hsa-miR-6089, hsa-miR-3915, hsa-miR-4511, hsa-miR-628-3p, hsa-miR-6833-3p, hsa-miR-8083, hsa-miR-300, hsa-miR-4747-3p,
hsa-miR-1273h-5p, hsa-miR-4737, hsa-miR-6755-3p, hsa-miR-4539, hsa-miR-548t-3p, hsa-miR-6764-5p, hsa-miR-4799-3p, hsa-miR-6782-5p, hsa-miR-374a-5p, hsa-miR-4524a-5p, hsa-miR-604, hsa-miR-6768-5p, hsa-miR-29b-2-5p, hsa-miR-495-5p, hsa-miR-493-5p, hsa-miR-214-5p, hsa-miR-4735-5p, hsa-miR-4680-5p, hsa-miR-889-5p, hsa-miR-210-3p, hsa-miR-4662a-5p, hsa-miR-942-5p, hsa-miR-3146, hsa-miR-362-3p, hsa-miR-6832-5p,
hsa-miR-633, hsa-miR-6088, hsa-miR-1537-3p, hsa-miR-4727-3p, hsa-miR-1321, hsa-miR-548ai, hsa-miR-539-3p, hsa-miR-4421, hsa-miR-767-5p, hsa-miR-1245a, hsa-miR-10a-5p, hsa-miR-2054, hsa-miR-4531, hsa-miR-4308, hsa-miR-769-5p, hsa-miR-5011-5p, hsa-miR-6730-5p, hsa-miR-1306-5p, hsa-miR-510-3p, hsa-miR-4736, hsa-miR-548o-3p, hsa-miR-887-5p, hsa-miR-6730-3p, hsa-miR-6756-5p, hsa-miR-513c-5p,
hsa-miR-1180-5p, hsa-miR-3134, hsa-miR-6504-5p, hsa-miR-432-3p, hsa-miR-5689, hsa-miR-4649-3p, hsa-miR-634, hsa-miR-1229-3p, hsa-miR-4672, hsa-miR-4770, hsa-miR-548am-3p, hsa-miR-140-3p, hsa-miR-4433a-5p, hsa-miR-5010-5p, hsa-miR-4683, hsa-miR-5197-5p, hsa-miR-5699-5p, hsa-miR-1-5p, hsa-miR-4499, hsa-miR-4651, hsa-miR-802, hsa-miR-6787-5p, hsa-miR-6771-3p, hsa-miR-17-5p, hsa-miR-6515-5p,
hsa-miR-4685-3p, hsa-miR-3936, hsa-miR-505-5p, hsa-miR-139-5p, hsa-miR-4641, hsa-miR-5100, hsa-miR-3942-5p, hsa-miR-6770-5p, hsa-miR-3613-3p, hsa-miR-500a-3p, hsa-miR-3198, hsa-let-7c-3p, hsa-miR-187-5p, hsa-miR-4680-3p, hsa-let-7g-5p, hsa-miR-6895-3p, hsa-miR-6804-3p, hsa-miR-196a-3p, hsa-miR-6747-3p, hsa-miR-4658, hsa-miR-181d-5p, hsa-miR-505-3p, hsa-miR-92a-2-5p, hsa-miR-7151-3p, hsa-miR-6735-3p,
hsa-miR-6719-3p, hsa-miR-495-3p, hsa-miR-522-5p, hsa-miR-506-5p, hsa-miR-6734-3p, hsa-miR-6877-3p, hsa-miR-218-2-3p, hsa-miR-3662, hsa-miR-7849-3p, hsa-miR-513a-5p, hsa-miR-204-3p, hsa-miR-6834-3p, hsa-miR-6127, hsa-miR-1291, hsa-miR-3150b-3p, hsa-miR-4478, hsa-miR-8062, hsa-miR-3179, hsa-miR-494-3p, hsa-miR-3924, hsa-miR-8076, hsa-miR-4726-5p, hsa-miR-623, hsa-miR-6813-5p, hsa-miR-155-3p,
hsa-miR-4758-3p, hsa-miR-6799-3p, hsa-miR-4767, hsa-miR-4536-5p, hsa-miR-5698, hsa-miR-203a-3p, hsa-miR-4762-5p, hsa-miR-940, hsa-miR-6885-5p, hsa-miR-580-3p, hsa-miR-4783-3p, hsa-miR-6501-5p, hsa-miR-6849-3p, hsa-miR-3164, hsa-miR-4732-5p, hsa-miR-4642, hsa-miR-7153-3p, hsa-miR-6511a-5p, hsa-miR-7109-3p, hsa-miR-4686, hsa-miR-548ap-5p, hsa-miR-944, hsa-miR-3200-3p, hsa-miR-548x-3p, hsa-miR-3614-3p,
hsa-miR-4473, hsa-miR-1238-3p, hsa-miR-548o-5p, hsa-miR-4722-3p, hsa-miR-888-3p, hsa-miR-4677-3p, hsa-miR-519b-3p, hsa-miR-6794-5p, hsa-miR-8057, hsa-miR-938, hsa-miR-483-3p, hsa-miR-3683, hsa-miR-3620-5p, hsa-miR-527, hsa-miR-8064, hsa-miR-6868-5p, hsa-miR-455-5p, hsa-miR-3688-5p, hsa-miR-363-5p, hsa-miR-6751-3p, hsa-miR-4267, hsa-miR-4743-3p, hsa-miR-608, hsa-let-7g-3p, hsa-miR-1343-3p,
hsa-miR-371a-3p, hsa-miR-2909, hsa-miR-181d-3p, hsa-miR-6727-5p, hsa-miR-3686, hsa-miR-4798-5p, hsa-miR-671-5p, hsa-miR-6886-5p, hsa-miR-5680, hsa-miR-6507-3p, hsa-miR-1913, hsa-miR-1178-3p, hsa-miR-708-5p, hsa-miR-6894-5p, hsa-miR-520f-5p, hsa-miR-1827, hsa-miR-151b, hsa-miR-141-5p, hsa-miR-5192, hsa-miR-6827-5p, hsa-miR-4430, hsa-miR-5007-3p, hsa-miR-7106-5p, hsa-miR-6769b-5p, hsa-miR-6778-3p,
hsa-miR-3660, hsa-miR-6507-5p, hsa-miR-7155-5p, hsa-miR-548l, hsa-miR-6126, hsa-miR-519c-5p, hsa-miR-147b-3p, hsa-miR-3153, hsa-miR-4765, hsa-miR-20b-5p, hsa-miR-4652-3p, hsa-miR-6887-5p, hsa-miR-302f, hsa-miR-4279, hsa-miR-4669, hsa-miR-4740-3p, hsa-miR-3074-5p, hsa-miR-6506-5p, hsa-miR-4322, hsa-miR-4671-5p, hsa-miR-7705, hsa-miR-6514-3p, hsa-miR-1910-3p, hsa-miR-6881-5p, hsa-miR-1301-5p,
hsa-miR-5586-3p, hsa-miR-4766-5p, hsa-miR-342-3p, hsa-miR-6083, hsa-miR-26a-1-3p, hsa-miR-3141, hsa-miR-335-5p, hsa-miR-580-5p, hsa-miR-375-3p, hsa-miR-4274, hsa-miR-4775, hsa-miR-1909-5p, hsa-miR-4708-5p, hsa-miR-6859-5p, hsa-miR-1185-5p, hsa-miR-6773-5p, hsa-miR-575, hsa-miR-18a-5p, hsa-miR-7154-3p, hsa-miR-514b-5p, hsa-miR-6733-3p, hsa-miR-1287-3p, hsa-miR-6839-3p, hsa-miR-7152-3p, hsa-miR-548b-5p,
hsa-miR-4633-3p, hsa-miR-1295b-3p, hsa-miR-374b-3p, hsa-miR-23b-5p, hsa-miR-4694-5p, hsa-miR-548as-3p, hsa-miR-6129, hsa-miR-4480, hsa-miR-4458, hsa-miR-4774-5p, hsa-miR-519c-3p, hsa-miR-1825, hsa-miR-3202, hsa-miR-6890-3p, hsa-miR-7157-5p, hsa-miR-645, hsa-miR-27b-5p, hsa-miR-6500-5p, hsa-miR-6795-5p, hsa-miR-1205, hsa-miR-365b-3p, hsa-miR-6716-3p, hsa-miR-1276, hsa-miR-4652-5p, hsa-miR-4742-5p,
hsa-miR-1273c, hsa-miR-508-5p, hsa-miR-1262, hsa-miR-2682-5p, hsa-miR-6866-3p, hsa-miR-6829-5p, hsa-miR-18b-3p, hsa-miR-4741, hsa-miR-5702, hsa-miR-432-5p, hsa-miR-617, hsa-miR-8070, hsa-miR-4727-5p, hsa-miR-136-5p, hsa-miR-877-5p, hsa-miR-195-5p, hsa-miR-4455, hsa-miR-656-5p, hsa-miR-4254, hsa-miR-2116-3p, hsa-miR-766-5p, hsa-miR-487b-5p, hsa-miR-5190, hsa-miR-6072, hsa-miR-3189-3p,
hsa-miR-6796-5p, hsa-miR-219a-2-3p, hsa-miR-3176, hsa-miR-4493, hsa-miR-4446-3p, hsa-miR-200c-5p, hsa-miR-7161-5p, hsa-miR-4449, hsa-miR-122-3p, hsa-miR-6828-3p, hsa-miR-3606-3p, hsa-miR-4721, hsa-miR-548ar-3p, hsa-miR-383-5p, hsa-miR-5087, hsa-miR-106a-3p, hsa-miR-5591-5p, hsa-miR-374b-5p, hsa-miR-133a-5p, hsa-miR-520c-5p, hsa-miR-3937, hsa-miR-30e-5p, hsa-miR-548g-3p, hsa-miR-6769b-3p, hsa-miR-7154-5p,
hsa-miR-6512-3p, hsa-miR-4713-5p, hsa-miR-193a-3p, hsa-miR-1-3p, hsa-miR-205-3p, hsa-miR-4701-5p, hsa-miR-3157-3p, hsa-miR-6851-5p, hsa-miR-219a-5p, hsa-miR-7854-3p, hsa-miR-3148, hsa-miR-4662a-3p, hsa-miR-646, hsa-miR-766-3p, hsa-miR-4519, hsa-miR-548e-5p, hsa-miR-3188, hsa-miR-30d-5p, hsa-miR-6128, hsa-miR-5681a, hsa-miR-6882-5p, hsa-miR-381-3p, hsa-miR-16-2-3p, hsa-miR-4301, hsa-miR-301a-5p,
hsa-miR-6849-5p, hsa-miR-146a-3p, hsa-miR-302d-3p, hsa-miR-6783-5p, hsa-miR-4705, hsa-miR-3184-3p, hsa-miR-4657, hsa-miR-1470, hsa-miR-325, hsa-miR-1182, hsa-miR-3671, hsa-miR-4472, hsa-miR-223-5p, hsa-miR-6892-3p, hsa-miR-5571-5p, hsa-miR-6775-3p, hsa-miR-183-5p, hsa-miR-3680-5p, hsa-miR-4675, hsa-miR-629-3p, hsa-miR-4514, hsa-miR-3065-5p, hsa-miR-2053, hsa-miR-188-5p, hsa-miR-6796-3p,
hsa-miR-7-5p, hsa-miR-6726-3p, hsa-miR-663b, hsa-miR-4793-5p, hsa-miR-411-3p, hsa-miR-29b-1-5p, hsa-miR-548a-5p, hsa-miR-1249-5p, hsa-miR-4791, hsa-miR-3674, hsa-miR-1286, hsa-miR-6788-3p, hsa-miR-4468, hsa-miR-1249-3p, hsa-miR-3136-5p, hsa-miR-4742-3p, hsa-miR-1587, hsa-miR-6754-3p, hsa-miR-1263, hsa-miR-6721-5p, hsa-miR-4537, hsa-miR-129-2-3p, hsa-miR-890, hsa-miR-6864-3p, hsa-miR-4302,
hsa-miR-758-5p, hsa-miR-302c-3p, hsa-miR-4529-5p, hsa-miR-520h, hsa-miR-3196, hsa-miR-338-5p, hsa-miR-6814-5p, hsa-miR-4488, hsa-miR-18b-5p, hsa-miR-196b-5p, hsa-miR-6861-5p, hsa-miR-20a-3p, hsa-miR-519e-3p, hsa-miR-5001-5p, hsa-miR-1914-5p, hsa-miR-3117-3p, hsa-miR-581, hsa-miR-548aa, hsa-miR-4699-3p, hsa-miR-3184-5p, hsa-miR-1292-5p, hsa-miR-6806-3p, hsa-miR-3119, hsa-miR-6825-5p, hsa-miR-1285-3p,
hsa-miR-6505-3p, hsa-miR-361-5p, hsa-miR-6722-3p, hsa-miR-6081, hsa-miR-6754-5p, hsa-miR-193b-3p, hsa-miR-501-5p, hsa-miR-6883-3p, hsa-miR-192-5p, hsa-miR-4781-5p, hsa-miR-3689d, hsa-miR-4759, hsa-miR-4457, hsa-miR-3667-3p, hsa-miR-5090, hsa-miR-378c, hsa-miR-1207-5p, hsa-miR-4433b-3p, hsa-miR-6880-5p, hsa-miR-545-3p, hsa-miR-626, hsa-miR-181c-3p, hsa-miR-302d-5p, hsa-miR-5700, hsa-miR-320d,
hsa-miR-557, hsa-miR-6879-3p, hsa-miR-1296-3p, hsa-miR-6749-3p, hsa-miR-2278, hsa-miR-602, hsa-miR-4303, hsa-miR-4710, hsa-miR-3929, hsa-miR-4660, hsa-miR-6819-3p, hsa-miR-6865-5p, hsa-miR-411-5p, hsa-miR-1238-5p, hsa-miR-6085, hsa-miR-153-5p, hsa-let-7f-5p, hsa-miR-875-5p, hsa-miR-548ap-3p, hsa-miR-3665, hsa-miR-6769a-3p, hsa-miR-767-3p, hsa-miR-3156-5p, hsa-miR-3121-5p, hsa-miR-3150b-5p,
hsa-miR-29c-3p, hsa-miR-6511b-5p, hsa-miR-570-3p, hsa-miR-548al, hsa-miR-4280, hsa-miR-6831-5p, hsa-miR-4755-3p, hsa-miR-3187-3p, hsa-miR-433-3p, hsa-miR-4484, hsa-miR-4774-3p, hsa-let-7b-3p, hsa-miR-101-3p, hsa-miR-4445-5p, hsa-miR-548d-5p, hsa-miR-206, hsa-miR-4802-5p, hsa-miR-6764-3p, hsa-miR-548a-3p, hsa-miR-6816-3p, hsa-miR-4436b-5p, hsa-miR-6852-5p, hsa-miR-3154, hsa-miR-548c-5p, hsa-miR-19a-5p,
hsa-miR-6716-5p, hsa-miR-3177-5p, hsa-miR-4640-5p, hsa-miR-509-5p, hsa-miR-181c-5p, hsa-miR-19b-3p, hsa-miR-657, hsa-miR-6895-5p, hsa-miR-9-3p, hsa-miR-381-5p, hsa-miR-25-3p, hsa-miR-4452, hsa-miR-4502, hsa-miR-6768-3p, hsa-miR-99b-5p, hsa-miR-146a-5p, hsa-miR-7976, hsa-miR-4454, hsa-miR-6731-5p, hsa-miR-5094, hsa-miR-758-3p, hsa-miR-649, hsa-miR-126-3p, hsa-miR-6812-3p, hsa-miR-1234-3p,
hsa-miR-4487, hsa-miR-4477b, hsa-miR-34b-3p, hsa-miR-6884-3p, hsa-miR-4515, hsa-miR-5572, hsa-miR-5187-3p, hsa-miR-4466, hsa-miR-6888-5p, hsa-miR-548aw, hsa-miR-7112-3p, hsa-miR-425-3p, hsa-miR-148b-3p, hsa-let-7f-1-3p, hsa-miR-374c-3p, hsa-miR-488-3p, hsa-miR-34b-5p, hsa-miR-216a-3p, hsa-miR-6803-5p, hsa-miR-6125, hsa-miR-1322, hsa-miR-548av-3p, hsa-miR-6760-5p, hsa-miR-1299, hsa-miR-3692-3p,
hsa-miR-3529-3p, hsa-miR-653-3p, hsa-miR-4325, hsa-miR-6851-3p, hsa-miR-616-3p, hsa-miR-6722-5p, hsa-miR-6131, hsa-miR-6871-3p, hsa-miR-511-3p, hsa-miR-302b-3p, hsa-miR-7114-3p, hsa-miR-98-5p, hsa-miR-619-5p, hsa-miR-4659b-5p, hsa-miR-4470, hsa-miR-4750-3p, hsa-miR-670-3p, hsa-miR-4469, hsa-miR-892c-3p, hsa-miR-208a-3p, hsa-miR-595, hsa-miR-5692b, hsa-miR-6813-3p, hsa-miR-378j, hsa-miR-548z,
hsa-miR-3927-3p, hsa-miR-4638-5p, hsa-miR-6791-5p, hsa-miR-6821-3p, hsa-miR-6772-3p, hsa-miR-138-1-3p, hsa-miR-3940-5p, hsa-miR-605-3p, hsa-miR-4794, hsa-miR-8069, hsa-miR-3691-3p, hsa-miR-588, hsa-miR-24-3p, hsa-miR-548aq-3p, hsa-miR-7111-5p, hsa-miR-564, hsa-miR-6793-3p, hsa-miR-181a-5p, hsa-miR-6847-5p, hsa-miR-6732-5p, hsa-miR-181b-2-3p, hsa-miR-892a, hsa-miR-4697-5p, hsa-miR-1180-3p, hsa-miR-6844,
hsa-miR-5580-5p, hsa-miR-218-1-3p, hsa-miR-548ak, hsa-miR-656-3p, hsa-miR-6862-5p, hsa-miR-3650, hsa-miR-6513-3p, hsa-miR-550a-3p, hsa-miR-26a-2-3p, hsa-miR-548f-3p, hsa-miR-6784-3p, hsa-miR-450a-2-3p, hsa-miR-548i, hsa-miR-4715-5p, hsa-miR-6867-5p, hsa-miR-548h-5p, hsa-miR-6734-5p, hsa-miR-8068, hsa-miR-6756-3p, hsa-miR-5587-3p, hsa-miR-4761-5p, hsa-miR-548aq-5p, hsa-miR-548ah-5p, hsa-miR-6862-3p, hsa-miR-3151-3p,
hsa-miR-4753-3p, hsa-miR-1197, hsa-miR-622, hsa-miR-6878-5p, hsa-miR-4495, hsa-miR-3675-3p, hsa-miR-4313, hsa-miR-4321, hsa-miR-6821-5p, hsa-miR-7107-3p, hsa-miR-3679-5p, hsa-miR-3616-5p, hsa-miR-451b, hsa-miR-6124, hsa-miR-7110-5p, hsa-miR-541-3p, hsa-miR-6870-3p, hsa-miR-559, hsa-miR-150-5p, hsa-miR-6801-3p, hsa-miR-4264, hsa-miR-6778-5p, hsa-miR-5000-3p, hsa-miR-8065, hsa-miR-6729-3p,
hsa-miR-6810-5p, hsa-miR-6889-5p, hsa-miR-5088-3p, hsa-miR-8079, hsa-miR-515-5p, hsa-miR-127-3p, hsa-miR-4445-3p, hsa-miR-891b, hsa-miR-122b-5p, hsa-miR-4783-5p, hsa-miR-185-5p, hsa-miR-6779-5p, hsa-miR-520e-3p, hsa-miR-4661-3p, hsa-miR-4753-5p, hsa-miR-1296-5p, hsa-miR-7114-5p, hsa-miR-3944-5p, hsa-miR-1295b-5p, hsa-miR-3652, hsa-miR-6773-3p, hsa-miR-885-3p, hsa-miR-663a, hsa-miR-4632-3p, hsa-miR-6504-3p,
hsa-miR-187-3p, hsa-miR-541-5p, hsa-miR-6822-5p, hsa-miR-2110, hsa-miR-891a-3p, hsa-miR-3648, hsa-miR-298, hsa-miR-1226-5p, hsa-miR-6793-5p, hsa-miR-503-5p, hsa-miR-5011-3p, hsa-miR-4667-5p, hsa-miR-4439, hsa-miR-4676-3p, hsa-miR-92b-3p, hsa-miR-6720-3p, hsa-miR-4760-5p, hsa-miR-597-3p, hsa-miR-1285-5p, hsa-miR-376a-3p, hsa-miR-6742-5p, hsa-miR-770-5p, hsa-miR-15b-5p, hsa-miR-130a-3p, hsa-miR-6833-5p,
hsa-miR-1287-5p, hsa-miR-3679-3p, hsa-miR-3919, hsa-miR-6818-3p, hsa-miR-1183, hsa-miR-3940-3p, hsa-miR-6853-3p, hsa-miR-8061, hsa-miR-6763-5p, hsa-miR-4776-3p, hsa-miR-1297, hsa-miR-4787-5p, hsa-miR-500a-5p, hsa-miR-449b-3p, hsa-miR-875-3p, hsa-miR-105-5p, hsa-miR-6781-3p, hsa-miR-6858-3p, hsa-miR-7855-5p, hsa-miR-1288-3p, hsa-miR-548g-5p, hsa-miR-212-5p, hsa-miR-4526, hsa-miR-4734, hsa-miR-3941,
hsa-miR-4704-3p, hsa-miR-3152-3p, hsa-miR-3921, hsa-miR-3185, hsa-miR-155-5p, hsa-miR-561-3p, hsa-miR-6838-5p, hsa-miR-1228-3p, hsa-miR-3117-5p, hsa-miR-6132, hsa-miR-3975, hsa-miR-612, hsa-miR-130a-5p, hsa-miR-548ao-5p, hsa-miR-452-5p, hsa-miR-4789-5p, hsa-miR-7160-3p, hsa-miR-6751-5p, hsa-miR-7113-3p, hsa-miR-4690-5p, hsa-miR-3681-3p, hsa-miR-6875-3p, hsa-miR-4448, hsa-miR-2115-3p, hsa-miR-4262,
hsa-let-7f-2-3p, hsa-miR-3194-3p, hsa-miR-340-3p, hsa-miR-583, hsa-miR-5684, hsa-miR-556-3p, hsa-miR-4528, hsa-miR-4676-5p, hsa-miR-3169, hsa-miR-365a-5p, hsa-miR-4725-3p, hsa-miR-196a-5p, hsa-miR-4746-5p, hsa-miR-3178, hsa-miR-590-3p, hsa-miR-16-1-3p, hsa-miR-3680-3p, hsa-miR-106b-3p, hsa-miR-7515, hsa-miR-4268, hsa-miR-4743-5p, hsa-miR-7851-3p, hsa-miR-4661-5p, hsa-miR-4485-5p, hsa-miR-4317,
hsa-miR-331-3p, hsa-miR-6753-3p, hsa-miR-2681-5p, hsa-miR-6848-3p, hsa-miR-3689c, hsa-miR-1266-3p, hsa-miR-4716-3p, hsa-miR-4305, hsa-miR-4420, hsa-miR-34c-5p, hsa-miR-4523, hsa-miR-4645-5p, hsa-miR-4725-5p, hsa-miR-1255a, hsa-miR-3197, hsa-miR-4486, hsa-miR-4732-3p, hsa-miR-6079, hsa-miR-3908, hsa-miR-3155a, hsa-miR-215-5p, hsa-miR-3668, hsa-miR-199a-5p, hsa-miR-5006-3p, hsa-miR-130b-3p,
hsa-miR-151a-5p, hsa-miR-3158-5p, hsa-miR-7112-5p, hsa-miR-548ax, hsa-miR-30c-1-3p, hsa-miR-424-3p, hsa-miR-297, hsa-miR-22-3p, hsa-miR-641, hsa-miR-301a-3p, hsa-miR-585-3p, hsa-miR-6808-5p, hsa-miR-6774-5p, hsa-miR-7843-5p, hsa-miR-518c-5p, hsa-miR-3142, hsa-let-7a-5p, hsa-miR-760, hsa-miR-6792-3p, hsa-miR-367-5p, hsa-miR-3622b-5p, hsa-miR-1539, hsa-miR-653-5p, hsa-miR-370-3p, hsa-miR-19b-2-5p,
hsa-miR-144-5p, hsa-miR-519d-3p, hsa-miR-454-3p, hsa-miR-6780a-5p, hsa-miR-526a-5p, hsa-miR-5589-3p, hsa-miR-149-3p, hsa-miR-586, hsa-miR-15a-3p, hsa-miR-490-3p, hsa-miR-582-3p, hsa-miR-4763-3p, hsa-miR-584-5p, hsa-miR-4717-3p, hsa-miR-7977, hsa-miR-532-3p, hsa-miR-4646-5p, hsa-miR-1271-3p, hsa-miR-596, hsa-miR-573, hsa-miR-337-5p, hsa-miR-4644, hsa-miR-152-5p, hsa-miR-4272, hsa-miR-587,
hsa-miR-449c-5p, hsa-miR-500b-5p, hsa-miR-513b-5p, hsa-miR-1537-5p, hsa-miR-140-5p, hsa-miR-409-5p, hsa-miR-936, hsa-miR-1277-5p, hsa-miR-135a-5p, hsa-miR-6878-3p, hsa-miR-199b-3p, hsa-miR-193b-5p, hsa-miR-493-3p, hsa-miR-1246, hsa-miR-638, hsa-miR-5584-5p, hsa-miR-1281, hsa-miR-491-3p, hsa-miR-361-3p, hsa-miR-4632-5p, hsa-miR-3621, hsa-miR-6843-3p, hsa-miR-345-3p, hsa-miR-3611, hsa-miR-548av-5p,
hsa-miR-3622a-3p, hsa-miR-6879-5p, hsa-miR-7703, hsa-miR-4677-5p, hsa-miR-200b-5p, hsa-miR-6798-5p, hsa-miR-1228-5p, hsa-miR-6866-5p, hsa-miR-6769a-5p, hsa-miR-3133, hsa-miR-5008-3p, hsa-miR-23c, hsa-miR-130b-5p, hsa-miR-599, hsa-miR-519a-5p, hsa-miR-6789-3p, hsa-miR-4438, hsa-miR-570-5p, hsa-miR-3646, hsa-miR-3675-5p, hsa-miR-1185-1-3p, hsa-miR-3150a-5p, hsa-miR-509-3-5p, hsa-miR-106b-5p, hsa-miR-4714-5p,
hsa-miR-27a-5p, hsa-miR-3620-3p, hsa-miR-1199-5p, hsa-miR-520g-3p, hsa-miR-5195-5p, hsa-miR-1231, hsa-miR-489-3p, hsa-miR-4784, hsa-miR-6516-5p, hsa-miR-1226-3p, hsa-miR-135b-5p, hsa-miR-519d-5p, hsa-miR-8082, hsa-miR-326, hsa-miR-1252-5p, hsa-miR-4693-5p, hsa-miR-654-3p, hsa-miR-5691, hsa-miR-1184, hsa-miR-2681-3p, hsa-miR-3132, hsa-miR-3187-5p, hsa-miR-137-3p, hsa-miR-4764-3p, hsa-miR-548bb-5p
